GO term: atrial cardiac muscle cell action potential
Species: Rattus norvegicus
Database: Gene Ontology annotations
Description: An action potential that occurs in an atrial cardiac muscle cell.
Identifier: GO:0086014
Parent terms: is a cardiac muscle cell action potential involved in contraction; part of atrial cardiac muscle cell to AV node cell signaling
Child terms with annotated genes: membrane depolarization during atrial cardiac muscle cell action potential (3); membrane repolarization during atrial cardiac muscle cell action potential (4)
Aspect: biological process
Evidence codes: IEA electronic annotation; ISO sequence orthology; ISS sequence or structural similarity

Genes annotated directly (3):
- Kcnq1 (potassium voltage-gated channel subfamily Q member 1): involved in, ISO
- Nup155 (nucleoporin 155): acts upstream of or within, ISO
- Scn5a (sodium voltage-gated channel alpha subunit 5): involved in, ISS; ISO

Genes annotated directly: involved in, IEA; ISO (4):
- Scn3b (sodium voltage-gated channel beta subunit 3)
- Kcna5 (potassium voltage-gated channel subfamily A member 5)
- Kcne5 (potassium voltage-gated channel subfamily E regulatory subunit 5)
- Ank2 (ankyrin 2)

Further genes annotated to more specific terms (4):
Cacna1c, Cacnb2, Kcnj5, Kcnn2
